Organism: Homo sapiens
Source: Enrichr library Azimuth Cell Types 2021
Set type: marker genes of a cell type
Resource: https://azimuth.hubmapconsortium.org/

Genes (11):
CD3D CD3G CD8B CHEK1 CLSPN MKI67 PCLAF RRM2 TK1 TRAC TYMS

Gene set: CD8+ Proliferating T CL0000906
